Organism: Arabidopsis thaliana
Source: Gene Ontology annotations
Aspect: biological process
Evidence codes: IMP mutant phenotype

Genes annotated directly (1):
- AT4G15890 (binding protein): acts upstream of or within, IMP PMID:31092096

GO term: centromere clustering
The process by which centromeres/kinetochores become localized to clusters.
Identifier: GO:0098653
Synonyms: kinetochore clustering
Parent terms: is a chromosome localization; is a centromere localization
